Transcription factor: NR5A1 (nuclear receptor subfamily 5 group A member 1)
Species: Homo sapiens
Database: ChEA3 tissue library, cervix
Content: genes co-expressed with the factor in samples of this tissue

Co-expressed genes (300):
RP11-1167A19.6, PKLR, ODF4, CTB-10G5.1, RP11-158M2.6, MPL, ABCG8, MATN4, ITIH3, RP13-672B3.5, RP4-597N16.1, AC020550.7, COL23A1, RBPJL, SOWAHD, OR11H4, CRB2, ACTBP14, MRPL32P1, CTC-311G1.1, CTD-2552B11.3, CTC-311G1.2, TNN, RP11-739N20.3, CACNG5,
TNP2, EFCAB8, OR10B1P, RP11-313H3.1, KIF17, AMPD1, QRFP, MROH2A, AP000648.6, GNAT1, RPL39P5, VHLL, AC073551.1, RP11-681L4.1, RP11-63P12.2, GNAI2P2, RPSAP69, XXBAC-BPG16N22.5, ITIH2, FNDC7, NPM1P46, RP5-930J4.5, AKR1B1P6, RP11-179H18.8, SSX7,
RP11-486O13.5, NDUFB8P2, AC073072.6, RP11-849F2.7, RP11-559N14.6, AC064853.3, VWA3A, FCAMR, CDC27P1, ASB11, FCF1P6, AL590762.6, SLC6A13, RP11-681L4.2, KRT8P28, RPL7P35, ONECUT1, CELA2B, TEX13C, RP11-59H1.1, RP11-40B20.1, RP11-713C19.1, MGAT4C, RP11-215P8.1, RAPSN,
MAMSTR, RP11-407N17.2, SLC23A1, IFNA10, RP11-685B14.3, WDR95P, MAP2K3, IFNA7, CSNK1E, RP11-618M23.1, AC005477.1, PHOX2B, HLA-V, TGM6, TMBIM7P, RP11-434I12.5, ATP2B2, BICD1P1, OTP, RP11-270F18.2, RPSAP71, RPS15AP7, TTC24, RPS29P6, SIM1,
KRABD2, DBX1, ITGB1BP2, DLEC1P1, METTL25B, CYP51A1P2, CELA2A, COLEC11, AC133644.3, PROZ, FABP2, PPIAP25, LRGUK, RP11-529F4.1, RP1-182O16.2, ADAMTSL4, RP11-391L3.5, NRN1, IFNWP9, THRAP3P1, GPRC5D, ZNF33CP, RP11-712L6.8, SLC25A39P2, SMARCE1P3,
SPATA32, AL590762.7, RP11-457P14.6, CMIP, SLC25A2, CAPN12, DUXAP6, ENTR1P2, AC064836.3, CABLES2, OR7E23P, KARS1P2, PRR13P4, KLHL25, RPL15P4, CDC42EP2, RP11-255B23.1, OR5AU1, RBM47, BCAR3, IFNWP18, CTD-2182N23.1, RP11-294L11.1, MTCO2P5, DRD3,
IFNWP15, PGBD5, RP11-534P19.1, GS1-124K5.9, RP11-184C23.4, IFNA17, HPX, COP1P1, F13B, RBBP8NL, COX6CP11, MED28P1, OR11M1P, GHSR, SFTPA1, INF2, DENND2B, COX6CP15, PI4K2A, UCN2, CTD-2299I21.1, RP11-385D13.1, SPCS2P3, ADAM5, TMPRSS7,
LCT, CFAP74, RXFP3, ERVW-2, NATP, RP4-713B5.2, BNIPL, CTB-49A3.1, RAB3C, PRKCE, AC068491.3, SLC25A20P1, AC002056.3, SLC45A2, CMKLR2, GLDCP1, CTD-2515H24.1, CNTN2, GRAP, PHLDA3, RCC2P8, KRT18P35, EPHX3, CDHR5, GPX3,
CCDC73, IFNWP5, RP11-402L5.2, CFAP141, KLF10, MCCD1, SNAPC5, AK4P2, RP11-561G1.3, LDLRAD4, TUBD1, RASSF10, METRNL, TPRKBP1, RP11-718M20.5, SLC9A3P3, RP11-472E5.3, AP001425.14, RP11-54J7.2, F9, RP11-462D18.2, AC008171.1, AC092066.6, KRT8P29, RAD23BP2,
RP11-383B24.3, SCN3B, COX4I1P1, NXPE1, RPP40P2, NAT8, VTI1BP2, RP11-446E9.1, TRPS1, CH507-254M2.4, METTL15P1, NUAK2, C10orf62, PIGCP2, THEMIS3P, RP11-553L6.3, RP11-639E23.1, RP5-1099C19.2, RP11-49I11.2, LHFPL4, RFPL4AP3, RP11-535M15.2, OPALIN, TXNDC2, FZR1,
ANKRD2, MYH15, RP11-75N20.2, PCDHB18P, RP4-633H17.2, MC3R, SLC22A14, TAGLN3, NXPE2P1, RP11-814E24.1, KATNB1, CYP2C58P, ATP6V1E1P1, LIF, GARIN2, SDAD1P2, MKI67P1, BTF3P6, DIPK1A, AC016696.1, CH507-254M2.5, RP11-1084J3.1, PMFBP1, FOXC2, SLC25A5P9,
RPSAP67, CIMIP2B, ABCB11, DUTP5, ATP8B5P, ADAM21P1, TMEM86B, GPR45, ASB17, CTD-2233C11.3, FBXW10, RP11-430C7.2, NAT8B, FOXL1, TP53TG5, EFL1P2, GABRR1, B3GAT3P1, ECEL1P3, MAP3K19, ASS1P5, DUSP4, KLHL35, CH17-124M20.1, RP11-206P5.2
